outer kinetochore
Rattus norvegicus, Gene Ontology annotations

The region of a kinetochore most external to centromeric DNA; this outer region mediates kinetochore-microtubule interactions.

Identifier: GO:0000940
Synonyms: condensed chromosome outer kinetochore; condensed nuclear chromosome outer kinetochore; outer kinetochore of condensed chromosome; outer kinetochore of condensed nuclear chromosome
Parent terms: is a protein-containing complex; part of kinetochore
Child terms with annotated genes: MIS12/MIND type complex (4); Ndc80 complex (4); SKA complex (3); Knl1/Spc105 complex (2)
Aspect: cellular component
Evidence codes: IBA biological aspect of ancestor; IEA electronic annotation; ISO sequence orthology; ISS sequence or structural similarity

Genes annotated directly (5):
- Ska1 (spindle and kinetochore associated complex subunit 1): part of, ISS; IBA; IEA; ISO
- Ska2 (spindle and kinetochore associated complex subunit 2): part of, IEA; ISS; IBA; ISO
- Ska2l1 (spindle and kinetochore associated complex subunit 2 like 1): part of, IEA; IBA
- Ska3 (spindle and kinetochore associated complex subunit 3): part of, IEA; ISS; IBA; ISO
- Spdl1 (spindle apparatus coiled-coil protein 1): part of, ISS; IBA; IEA; ISO

Genes annotated directly: part of, ISO (9):
Cenpf, Pmf1, Zwint, Crebbp, Cenpe, Plk1, Nsl1, Bod1, Mis12

Genes annotated directly: part of, IEA; ISO (9):
- Bub1 (BUB1 mitotic checkpoint serine/threonine kinase)
- Bub1b (BUB1 mitotic checkpoint serine/threonine kinase B)
- Ccnb1 (cyclin B1)
- Dsn1 (DSN1 component of MIS12 kinetochore complex)
- Knl1 (kinetochore scaffold 1)
- Ndc80 (NDC80 kinetochore complex component)
- Nuf2 (NUF2 component of NDC80 kinetochore complex)
- Spc24 (SPC24 component of NDC80 kinetochore complex)
- Spc25 (SPC25 component of NDC80 kinetochore complex)
